Organism: Mus musculus
Source: miEAA, NPInter mature

microRNAs (2):
mmu-miR-216a-5p, mmu-miR-216b-5p

microRNA set: NONMMUG001898
